Organism: Mus musculus
Source: MSigDB 2026.2.Mm, Mammalian Phenotype Ontology

Members (90):
- Celsr1 (cadherin, EGF LAG seven-pass G-type receptor 1)
- Espn (espin)
- Ppip5k2 (diphosphoinositol pentakisphosphate kinase 2)
- Usp53 (ubiquitin specific peptidase 53)
- Msrb3 (methionine sulfoxide reductase B3)
- Cdc14a (CDC14 cell division cycle 14A)
- Thrb (thyroid hormone receptor beta)
- Synj2 (synaptojanin 2)
- Marveld2 (MARVEL (membrane-associating) domain containing 2)
- Cdh23 (cadherin related 23 (otocadherin))
- Kcnma1 (potassium large conductance calcium-activated channel, subfamily M, alpha member 1)
- Adgrv1 (adhesion G protein-coupled receptor V1)
- Klc2 (kinesin light chain 2)
- Barhl1 (BarH like homeobox 1)
- Prps1 (phosphoribosyl pyrophosphate synthetase 1)
- Lhfpl5 (lipoma HMGIC fusion partner-like 5)
- Ercc8 (excision repaiross-complementing rodent repair deficiency, complementation group 8)
- Sun1 (Sad1 and UNC84 domain containing 1)
- Mpzl2 (myelin protein zero-like 2)
- Casp3 (caspase 3)
- Pax8 (paired box 8)
- Kcnq4 (potassium voltage-gated channel, subfamily Q, member 4)
- Tomt (transmembrane O-methyltransferase)
- Plscr5 (phospholipid scramblase family, member 5)
- Cacna1d (calcium channel, voltage-dependent, L type, alpha 1D subunit)
- Sod1 (superoxide dismutase 1, soluble)
- Slc26a4 (solute carrier family 26, member 4)
- Slc19a2 (solute carrier family 19 (thiamine transporter), member 2)
- Tmprss3 (transmembrane protease, serine 3)
- Grid1 (glutamate receptor, ionotropic, delta 1)
- Crmp1 (collapsin response mediator protein 1)
- Gabra5 (gamma-aminobutyric acid type A receptor subunit alpha 5)
- Ush1c (USH1 protein network component harmonin)
- Alg10 (ALG10 alpha-1,2-glucosyltransferase)
- Ildr1 (immunoglobulin-like domain containing receptor 1)
- Pou3f4 (POU domain, class 3, transcription factor 4)
- Pou4f3 (POU domain, class 4, transcription factor 3)
- Atp8b1 (ATPase, class I, type 8B, member 1)
- Cmah (cytidine monophospho-N-acetylneuraminic acid hydroxylase)
- Smpx (small muscle protein, X-linked)
- Cldn14 (claudin 14)
- Myo3a (myosin IIIA)
- Gata3 (GATA binding protein 3)
- Gabrb3 (GABRB3, gamma-aminobutyric acid type A receptor subunit beta 3)
- Fscn2 (fascin actin-bundling protein 2)
- Gpx1 (glutathione peroxidase 1)
- Hgf (hepatocyte growth factor)
- Tmc1 (transmembrane channel-like gene family 1)
- Atp2b2 (ATPase, Ca++ transporting, plasma membrane 2)
- Ush1g (USH1 protein network component sans)
- Ercc6 (excision repair cross-complementing rodent repair deficiency, complementation group 6)
- Tprn (taperin)
- Whrn (whirlin)
- Ocm (oncomodulin)
- Map3k1 (mitogen-activated protein kinase kinase kinase 1)
- Kcnj10 (potassium inwardly-rectifying channel, subfamily J, member 10)
- Cldn11 (claudin 11)
- Cobl (cordon-bleu WH2 repeat)
- Mpv17 (MpV17 mitochondrial inner membrane protein)
- S1pr2 (sphingosine-1-phosphate receptor 2)
- Psap (prosaposin)
- Cdkn2d (cyclin dependent kinase inhibitor 2D)
- Atoh1 (atonal bHLH transcription factor 1)
- Slc26a5 (solute carrier family 26, member 5)
- Syne4 (spectrin repeat containing, nuclear envelope family member 4)
- Slc4a7 (solute carrier family 4, sodium bicarbonate cotransporter, member 7)
- Pcdh15 (protocadherin 15)
- Tmtc4 (transmembrane and tetratricopeptide repeat containing 4)
- Mir96 (microRNA 96)
- Wfs1 (wolframin ER transmembrane glycoprotein)
- Pjvk (pejvakin)
- Slc12a7 (solute carrier family 12, member 7)
- Tub (TUB bipartite transcription factor)
- Gjb6 (gap junction protein, beta 6)
- Fzd4 (frizzled class receptor 4)
- Gfi1 (growth factor independent 1 transcription repressor)
- Pou1f1 (POU domain, class 1, transcription factor 1)
- Slc12a6 (solute carrier family 12, member 6)
- Kcnq1 (potassium voltage-gated channel, subfamily Q, member 1)
- Ndp (Norrie disease (pseudoglioma) (human))
- Apoe (apolipoprotein E)
- Clic5 (chloride intracellular channel 5)
- Cldn9 (claudin 9)
- Myo6 (myosin VI)
- Polg (polymerase (DNA directed), gamma)
- Gabrb2 (gamma-aminobutyric acid type A receptor subunit beta 2)
- Scarb2 (scavenger receptor class B, member 2)
- Myo7a (myosin VIIA)
- Ap1g1 (adaptor protein complex AP-1, gamma 1 subunit)
- Tmem63b (transmembrane protein 63b)

Gene set: MP_COCHLEAR_OUTER_HAIR_CELL_DEGENERATION
degeneration or loss of the columnar outer hair sensory cells of the organ of Corti
Exact source: MP:0004404
